Srcr rcpt
Homo sapiens, Enrichr library Pfam InterPro Domains

Set type: genes whose proteins contain a domain or belong to a family
Resource: ftp://ftp.ebi.ac.uk/pub/databases/interpro/

Genes (20):
CD163, MSR1, LGALS3BP, SSC4D, TMPRSS15, LOXL3, TMPRSS3, CD5, CD5L, MARCO, LOXL2, CFI, CD163L1, HHIPL1, IPR001190, PRSS12, TMPRSS2, LOXL4, SCARA5, DMBT1
